Organism: Homo sapiens
Source: Enrichr library Virus-Host PPI P-HIPSTer 2020
Set type: human proteins that interact, or are predicted to interact, with a virus or viral protein
Resource: http://phipster.org/

Genes (13):
- APP (amyloid beta precursor protein)
- EP300 (EP300 lysine acetyltransferase)
- FN1 (fibronectin 1)
- GRB2 (growth factor receptor bound protein 2)
- NPM1 (nucleophosmin 1)
- SRC (SRC proto-oncogene, non-receptor tyrosine kinase)
- STAT1 (signal transducer and activator of transcription 1)
- STAT3 (signal transducer and activator of transcription 3)
- YWHAB (tyrosine 3-monooxygenase/tryptophan 5-monooxygenase activation protein beta)
- YWHAE (tyrosine 3-monooxygenase/tryptophan 5-monooxygenase activation protein epsilon)
- YWHAG (tyrosine 3-monooxygenase/tryptophan 5-monooxygenase activation protein gamma)
- YWHAQ (tyrosine 3-monooxygenase/tryptophan 5-monooxygenase activation protein theta)
- YWHAZ (tyrosine 3-monooxygenase/tryptophan 5-monooxygenase activation protein zeta)

Gene set: Encephalomyocarditis virus protein 1B
